Organism: Homo sapiens
Source: Enrichr library Rummagene transcription factors
Set type: gene sets mined from supplementary tables of open-access papers
Resource: https://rummagene.com/

Genes (1981):
AAK1, AATF, ABCA4, ABCE1, ABCF1, ABTB2, ACER3, ACMSD, ACOX3, ACSF2, ACSL3, ACSM1, ACTBL2, ACTL7B, ACTN4, ACTR3, ACTRT1, ACVR1, ACVR1C, ACVR2A, ADAM28, ADAM9, ADAMTS17, ADAMTS18, ADARB2,
ADCY10, ADCYAP1, ADD1, ADGRA3, ADGRF3, ADGRG1, ADGRL2, ADGRV1, ADPGK, ADRA2A, ADRB1, AEBP2, AFAP1, AFAP1L2, AFDN, AFF3, AFG1L, AFMID, AGA, AGBL3, AGO2, AGPS, AHI1, AIPL1, AKAP12,
AKAP13, AKR1E2, ALDH1L1, ALDH1L2, ALDH3B2, ALG13, ALK, ALKAL1, ALPK2, ALX3, AMER2, AMOT, AMZ1, ANK3, ANKH, ANKRD49, ANKRD6, ANKRD9, ANLN, ANO1, ANO3, ANO6, ANTXR2, ANXA9, AOAH,
AOPEP, AP2A2, APBB1IP, APEX2, APLF, APP, AQP8, ARF6, ARHGAP26, ARHGAP27, ARHGAP29, ARHGAP31, ARHGAP44, ARHGAP5, ARHGAP8, ARHGEF10, ARHGEF19, ARHGEF26, ARHGEF38, ARID1B, ARID3A, ARID5B, ARL14, ARL4A, ARL4D,
ARL5B, ARPP21, ARRDC3, ARX, ASAP2, ASCL2, ASGR2, ASH2L, ASTN1, ASTN2, ASZ1, ATAD2B, ATF7IP, ATG14, ATG4C, ATP10A, ATP10B, ATP11B, ATP12A, ATP1A1, ATP2B1, ATP5MC3, ATP5PF, ATP6AP2, ATP6V0E2,
ATP6V1G3, ATP6V1H, ATP8B1, ATP8B4, ATXN7L3B, AUH, AUTS2, AVL9, AZIN1, B3GALNT1, B3GALT2, B3GNT2, B4GALT1, B4GALT6, BACE2, BACH1, BANK1, BASP1, BBOX1, BBX, BCAR3, BCAS1, BCL11A, BCL11B, BCL2,
BCL2L11, BCL6, BCLAF1, BCR, BDH1, BFSP1, BHLHE40, BIN1, BIRC3, BIRC6, BLCAP, BLTP1, BMF, BMP15, BMP7, BMPER, BMPR2, BNC2, BNIP3L, BPNT2, BRD1, BRINP3, BSN, BTAF1, BTBD3,
BTBD9, BTNL2, BUB1B, BUB1B-PAK6, BUD13, BZW2, C1GALT1, C1QTNF1, C9, CA10, CA5A, CA5B, CA8, CABLES1, CACNA2D1, CACNA2D3, CACNG4, CADM1, CADM2, CALM1, CALML5, CAMK2G, CAPG, CAPS2, CAPZA2,
CASR, CAST, CASTOR1, CATSPERT, CBLN2, CBR4, CCBE1, CCDC150, CCDC182, CCDC3, CCDC59, CCDC6, CCDC81, CCDC85C, CCL2, CCNH, CCSER2, CD101, CD164, CD180, CD24, CD302, CD47, CD55, CD5L,
CD9, CD96, CDC42, CDC42BPG, CDC42EP3, CDC50B, CDC5L, CDC6, CDH1, CDH10, CDH12, CDH18, CDH19, CDH2, CDH5, CDH7, CDH8, CDH9, CDKL3, CDKN2A, CDKN2B, CDKN2C, CDS1, CEBPB, CEMIP2,
CENPC, CEP162, CEP295, CERCAM, CES5A, CFAP45, CGN, CHD1, CHD3, CHD6, CHIC1, CHKA, CHL1, CHN1, CHORDC1, CHRD, CHRM1, CHRM3, CHRM5, CHRNA2, CHST9, CIB4, CIBAR2, CITED2, CLCN3,
CLDN14, CLDN22, CLDN23, CLDN4, CLDN9, CLEC14A, CLEC2D, CLEC3A, CLINT1, CLIP4, CLMP, CLNK, CLPP, CLSTN2, CLVS1, CMPK2, CMTR2, CNDP1, CNNM4, CNTF, CNTN5, CNTN6, CNTNAP2, CNTNAP4, COBL,
COL11A1, COL18A1, COL19A1, COL25A1, COL27A1, COL28A1, COLGALT2, COMMD8, COP1, COPS8, COX10, COXFA4, CPA1, CPA5, CPA6, CPB2, CPEB2, CPEB4, CPNE3, CPS1, CPXCR1, CRB2, CREB1, CREB3L2, CREBL2,
CRK, CROT, CRTC3, CRYBG2, CS, CSF2RA, CSMD3, CSN2, CSNK1A1, CSNK2A1, CSNK2A3, CSRNP1, CSRNP3, CSRP2, CST7, CSTF2T, CTBP2, CTIF, CTNNA1, CTNNB1, CTNNBL1, CTNND1, CTSC, CTSH, CTSO,
CTTNBP2, CTXN3, CUL2, CUL5, CUX1, CWC27, CWH43, CXCL14, CYB561, CYB5R2, CYP17A1, CYP1B1, CYP3A43, CYP3A5, CYP51A1, CYSLTR2, DAAM1, DAB1, DAB2, DACH1, DACT2, DAD1, DAG1, DAO, DAW1,
DAZ1, DAZ2, DAZ3, DAZ4, DAZAP1, DAZL, DBX1, DCC, DCLK2, DCN, DCTD, DDI1, DDI2, DDN, DDX18, DEF8, DEFB115, DENND2A, DENND4C, DEPDC1, DEPTOR, DERL2, DGKE, DHCR7, DHFR,
DHFR2, DHRS2, DHRS3, DHRS7B, DHX36, DIAPH2, DIAPH3, DICER1, DIO2, DIO3, DIP2C, DIPK1A, DIRAS2, DIS3L2, DKK1, DKK2, DLG2, DLG3, DLGAP2, DMAC1, DNAH11, DNAH12, DNAH5, DNAJA2, DNAJB6,
DNAJB8, DNAJC15, DNASE1L3, DNM1L, DNMBP, DOP1B, DPP6, DPPA4, DPYD, DR1, DRD1, DRD2, DRD5, DRGX, DSC1, DSP, DST, DSTN, DTNBP1, DTWD2, DUSP16, DUSP6, DUSP7, DYM, DYNC2H1,
DYNC2I1, DYNLRB2, DYRK2, DYSF, E2F8, ECH1, ECT2L, EDAR, EDEM1, EDEM3, EDIL3, EDN1, EDNRB, EEA1, EEF2KMT, EFCAB14, EFCAB6, EFNA1, EFNB2, EFS, EHBP1, EHMT1, EIF3H, EIF3J, ELF1,
ELF3, ELOVL3, ELOVL6, ELOVL7, ELP3, EMILIN3, EMSY, EN1, ENPEP, ENPP1, ENPP7, ENTREP2, EOMES, EPAS1, EPB41L4A, EPB41L5, EPCAM, EPHA4, EPHA5, EPHA7, EPHB2, EPHB3, EPM2AIP1, EPN3, EPPK1,
ERBB3, ERCC6, ERI1, ERP27, ERRFI1, ESM1, ESRP1, ESYT2, ETFA, ETS1, ETV3, EVL, EYA1, EZR, F11R, FAAP24, FADS6, FAM110A, FAM110B, FAM120A, FAM13A, FAM3D, FAM53B, FAM76B, FAM86B1,
FAM86B2, FAM90A1, FAM90A10, FAM90A12, FAM90A13, FAM90A14, FAM90A15, FAM90A16, FAM90A17, FAM90A18, FAM90A19, FAM90A20, FAM90A22, FAM90A23, FAM90A24, FAM90A26, FAM90A27P, FAM90A2P, FAM90A5, FAM90A7, FAM90A8, FAM90A9, FANCL, FAR2, FARP2,
FASN, FAT1, FAT2, FAT3, FAT4, FBLN5, FBN2, FBRSL1, FBXL3, FBXL7, FBXO15, FBXO22, FBXO33, FCRLB, FDFT1, FDX1, FER, FERMT1, FEZ1, FGD4, FGF12, FGF14, FGF20, FGF7, FGFBP3,
FGFR2, FHIT, FIGN, FILIP1L, FLNB, FLRT2, FLVCR2, FMOD, FNBP1L, FNDC3B, FOSB, FOXA1, FOXC1, FOXD2, FOXK1, FOXO1, FOXP1, FOXP2, FOXP4, FOXQ1, FREM2, FRK, FRMD4B, FRMPD3, FRRS1,
FSHR, FSIP2, FSTL1, FSTL5, FXN, FZD8, GAB2, GAB4, GABBR2, GABRA4, GABRB1, GABRB3, GABRG2, GADD45B, GADD45G, GALNT1, GALNT13, GALNT5, GALNTL6, GAP43, GAPVD1, GAR1, GARIN2, GARNL3, GAS7,
GASK1B, GATA3, GATB, GBGT1, GBP1, GBP2, GBP3, GBX2, GC, GCA, GCFC2, GCOM1, GDPD4, GFRA1, GFRA2, GGA1, GGCT, GGH, GHITM, GHR, GJA10, GJB6, GLI3, GLRA2, GLRA3,
GLRX3, GMFB, GNAL, GNAO1, GNAQ, GNE, GNG2, GNG5, GNG5B, GNPDA2, GOLIM4, GOLT1A, GON7, GPC4, GPC6, GPM6A, GPR149, GPR155, GPR157, GPR158, GPR39, GPR6, GPR65, GPR82, GPR85,
GRAMD2B, GRAMD4, GRB10, GREM2, GRHL1, GRHL2, GRIA1, GRIA2, GRIFIN, GRIP1, GRK2, GRM8, GRPR, GSE1, GSG1, GSTCD, GTF2H2, GTF2H2C, GTF2H2C_2, GTF3A, GTF3C2, GUCY1A2, GYPA, GYPB, GYPC,
GYPE, GYS2, H1-2, H1-7, H2BC11, H2BC13, HACD3, HACE1, HAPLN1, HAS2, HDAC8, HDAC9, HDHD3, HEBP1, HEBP2, HELQ, HEMK2, HERC1, HEXD, HEXIM2, HEY1, HGF, HILPDA, HIPK4, HIVEP2,
HK1, HMCN1, HMG20A, HMGA2, HMGB1, HMGCR, HNMT, HOXA2, HRH4, HS2ST1, HS3ST1, HS3ST5, HS6ST1, HS6ST2, HS6ST3, HSDL1, HSP90AA1, HSP90AA4P, HSPA1B, HSPB8, HTR1A, HTR1F, HTR2C, HTR7, HUNK,
ICOS, ID1, ID2, ID4, IDH1, IDH2, IER2, IER3, IFNB1, IFNG, IFNK, IFNL1, IFNL2, IFNL3, IGBP1, IGBP1C, IGDCC3, IGF1, IGFBP2, IGFBP3, IGFBP6, IGSF3, IGSF5, IGSF9, IKZF2,
IL13RA2, IL17A, IL1A, IL1R1, IL1RAPL1, IL2, IL20RA, IL36RN, IL5RA, IL6ST, IMMP2L, INSC, INSIG1, INTS12, INTS9, IPMK, IPO7, IQUB, IRAG1, IRAK1BP1, IRS4, IRX3, IRX5, ISL1, ITFG2,
ITGA1, ITGA8, ITGB1, ITPKC, ITPRID1, IYD, IZUMO3, JAG1, JAM3, JUP, KANSL2, KATNAL2, KATNB1, KATNBL1, KAZN, KBTBD8, KCNA4, KCNC3, KCNE2, KCNE4, KCNG1, KCNH7, KCNJ15, KCNJ3, KCNK5,
KCNMB1, KCNMB2, KCNN2, KCNQ5, KCNU1, KCNV2, KCTD1, KCTD16, KCTD3, KCTD6, KDM1A, KDM2B, KDM4C, KDM6A, KDM6B, KHDRBS3, KIAA0319L, KIAA1217, KIAA1328, KIF14, KIF16B, KIF23, KIF26A, KIF27, KIF2B,
KIF5C, KIFC3, KLF10, KLF12, KLF5, KLF6, KLF8, KLHL27, KLHL29, KLHL35, KLHL4, KLHL5, KLRC4-KLRK1, KLRG2, KLRK1, KMT2A, KNOP1, KRR1, KRT18, KRT39, KRT7, KRT80, KRTAP19-3, KRTAP5-10, KRTAP5-2,
KRTAP5-7, KSR1, L1TD1, L3MBTL4, LAP3, LAPTM4A, LARGE1, LATS1, LBR, LCA5, LCORL, LCP1, LDHB, LDHD, LDLRAD3, LEF1, LEP, LGALSL, LGI1, LHFPL2, LHFPL6, LHPP, LHX1, LIMCH1, LIMK2,
LIMS1, LIN7A, LIPT2, LMNTD1, LMO7, LMOD3, LMX1B, LPCAT1, LPP, LRBA, LRCH1, LRMDA, LRP1B, LRP4, LRP5, LRRC1, LRRC3B, LRRC7, LRRCC1, LRRFIP1, LRRK1, LRRN1, LRRTM2, LRRTM3, LRTM2,
LSM4, LUZP2, LY9, LYPD6B, LYRM4, MACC1, MACROD1, MAD2L1, MAFB, MAGI1, MAGI2, MAGI3, MALL, MAN1A1, MANBA, MANSC1, MAP2, MAP3K1, MAP3K13, MAP3K2, MAP3K5, MAP3K7, MAP3K8, MAPK10, MAPK11,
MAPK13, MAPK4, MAPK8, MAPKBP1, MARCKSL1, MARCO, MARK2, MAT2B, MATN2, MAX, MB21D2, MBD2, MBL2, MBNL2, MBOAT2, MBP, MBTPS2, MC5R, MCCC1, MCEE, MCIDAS, MCTP1, MDFI, MDFIC, MDGA2,
MDH1, MDH2, MEAK7, MECOM, MED10, MED13L, MED15, MEGF10, MESD, METRNL, METTL21C, METTL4, MEX3B, MEX3C, MFSD1, MFSD2A, MGAT1, MGAT3, MGMT, MGST3, MID1, MIDEAS, MIOS, MIPOL1, MLLT10,
MLLT11, MMAA, MMRN1, MOXD1, MPDZ, MPHOSPH6, MPP7, MPRIP, MRPL53, MRPL58, MRPS30, MRTFB, MSH6, MSR1, MSX2, MTAP, MTDH, MTERF1, MTERF2, MTHFS, MTMR2, MTMR7, MTSS2, MTURN, MTX3,
MUC16, MUC3A, MUC3B, MUC6, MYH14, MYL10, MYL12A, MYL12B, MYL9, MYLIP, MYO3A, MYO5B, MYO9A, MYRFL, MYT1L, MYZAP, MZT1, NAA15, NAA40, NAALADL2, NABP1, NACA, NADSYN1, NAGK, NANOS3,
NAP1L5, NAV2, NAXD, NBAS, NBEA, NCAM2, NCCRP1, NCK2, NCKAP5, NCOA1, NCOR2, NDFIP2, NDN, NDRG1, NDST1, NDST3, NDUFV2, NEBL, NECTIN1, NECTIN3, NECTIN4, NEDD1, NEDD9, NEFH, NEGR1,
NENF, NEO1, NET1, NETO1, NFATC4, NFE2L3, NFIB, NFKBIZ, NFYC, NGEF, NHERF1, NHLH2, NHS, NID2, NIPBL, NKAIN2, NKPD1, NKX2-3, NKX6-1, NLGN1, NLRP12, NMBR, NMNAT1, NMT1, NOP56,
NOTCH3, NOVA1, NPBWR1, NPSR1, NPY, NR1D2, NR2C2, NR2E3, NR2F1, NR2F2, NR3C2, NR4A2, NR5A2, NRDE2, NRIP1, NRP2, NRXN1, NSUN7, NT5C1B, NT5C1B-RDH14, NTAN1, NTMT1, NTN1, NTNG1, NTRK2,
NUDT12, NUP205, NUP35, NXN, NXPH1, NXPH2, NXPH4, NXT2, NYNRIN, OCM, OCM2, OLFM4, OLIG3, ONECUT1, OPA1, OPHN1, OR1A1, OR1A2, OR4A15, OR4E2, OR4K2, OR4K5, OR4M1, OR4M2, OR4M2B,
OR52M1, OR5A2, OR5D14, OR5P2, OSBP2, OSBPL1A, OSBPL3, OSBPL8, OSCP1, OSGIN2, OTOGL, OTOL1, OTOR, OTUD7B, OTX1, OTX2, OVOL2, OXGR1, OXSR1, P2RX2, P2RY2, P2RY6, PABIR1, PABPC1, PABPC3,
PABPC4L, PAG1, PAIP1, PAK1, PAK5, PAK6, PALLD, PANK1, PAPLN, PAPOLA, PAPSS1, PAQR7, PARP11, PARP4, PARP8, PARVA, PATJ, PATZ1, PAX1, PAX6, PBX1, PBX3, PCDH1, PCDH10, PCDH15,
PCDH17, PCDH18, PCDH7, PCDH9, PCDHAC1, PDE10A, PDE1C, PDE3A, PDE4D, PDGFB, PDGFD, PDGFRA, PDK1, PDSS1, PDZD2, PDZRN3, PDZRN4, PEDS1, PEDS1-UBE2V1, PELI1, PELO, PERM1, PEX2, PFDN4, PFN2,
PGAP1, PGAP2, PGM2L1, PGM3, PGPEP1L, PGS1, PHACTR1, PHF20L1, PHKA1, PHLPP1, PI4K2B, PI4KA, PID1, PIERCE1, PIGC, PIK3C2G, PIM3, PIP4P2, PITX2, PIWIL4, PKDCC, PKHD1, PKIA, PKN2, PKNOX1,
PKNOX2, PLA2G4A, PLB1, PLBD1, PLBD2, PLCB4, PLCD3, PLCH1, PLEKHA5, PLEKHA7, PLEKHG1, PLEKHG3, PLEKHM3, PLK2, PLN, PLOD2, PLPP3, PLPP4, PLPPR4, PLRG1, PLXND1, PNMT, POLI, POLQ, POLR2D,
POLR2M, POM121L12, POMC, PON2, POP1, POPDC3, POT1, POU2F1, POU3F1, POU5F2, POU6F2, PPARD, PPCDC, PPHLN1, PPIF, PPP1R12A, PPP1R15B, PPP1R17, PPP1R37, PPP1R3B, PPP1R3C, PPP1R3F, PPP2CA, PPP2R2A, PPP2R2D,
PPP3CA, PPP4R2, PPT1, PRAG1, PRDM1, PRELID2, PREX2, PRICKLE1, PRICKLE2, PRIM2, PRKCH, PRKD1, PRKX, PRKY, PRL, PRLR, PRMT7, PROK2, PROM2, PROSER2, PROX2, PRP4K, PRR16, PRRT4, PRSS1,
PRSS2, PRSS22, PRSS3, PRSS3P2, PRSS8, PSD4, PSMA6, PSMG2, PSPC1, PTBP2, PTCH1, PTGES3, PTPA, PTPN1, PTPRB, PTPRF, PTPRJ, PTPRK, PTPRS, PTPRU, PTTG1, PTTG2, PTTG3P, PUDP, PUS7L,
PWWP2A, PWWP2B, PXK, PXYLP1, PYGL, QRSL1, RAB15, RAB18, RAB20, RAB25, RAB29, RAB35, RAB38, RAB3C, RABGAP1, RABIF, RAD23B, RAD51AP2, RAD51C, RAI14, RALB, RALBP1, RALGAPA2, RALYL, RAP1GAP,
RAPGEF2, RAPH1, RARS1, RASEF, RASGEF1C, RASGRF1, RASSF10, RASSF9, RBBP6, RBBP7, RBBP8, RBFOX1, RBPMS, RBX1, RCAN2, RCAN3, RCC1, RCOR1, RECQL5, REEP3, REG3G, RERE, RERGL, RETREG1, RFK,
RFX7, RFXAP, RGL2, RGS8, RHBDF1, RHOJ, RIN2, RIN3, RIOK2, RIPK4, RIPPLY2, RIT2, RMDN2, RND3, RNF133, RNF144A, RNF144B, RNF149, RNF216, RNF217, RNGTT, ROBO1, ROCK1, ROR2, RORA,
RORB, RPF2, RPIA, RPL10L, RPL12, RPL27A, RPL3, RPL34, RPLP0, RPLP0P6, RPP40, RPS24, RREB1, RRP15, RRP7A, RRP7BP, RSAD2, RSBN1L, RSL24D1, RSPH3, RTKN2, RTL8A, RTL8B, RTL8C, RUNX1,
RUNX1T1, RUNX2, RXRA, RYBP, S100A10, S1PR1, SACK1B, SACK1H, SACS, SAE1, SALL1, SALL3, SAMD3, SAMTOR, SAP130, SAP30L, SAR1B, SARDH, SASH1, SAT1, SATB1, SAV1, SAXO1, SBF2, SBNO2,
SCAMP4, SCAPER, SCARA3, SCHIP1, SCNN1B, SCP2, SCRG1, SCYL3, SDC1, SDK1, SEC16B, SEC61B, SEC63, SEL1L, SELPLG, SEMA3C, SEMA3D, SEMA3F, SEMA4C, SEMA5A, SEMA6A, SERBP1, SERINC5, SERPINB12, SERPIND1,
SERTAD2, SESN3, SETBP1, SFN, SFTPD, SGIP1, SGK1, SGSM3, SH2B2, SH2D1A, SH3BGRL2, SH3BP4, SH3BP5, SH3GL2, SH3GLB2, SH3KBP1, SH3PXD2A, SHCBP1, SHH, SHISA9, SHOX2, SHQ1, SIAH1, SIM1, SINHCAF,
SIRPA, SKA1, SKAP2, SLC10A2, SLC11A2, SLC12A2, SLC13A2, SLC15A2, SLC16A11, SLC16A2, SLC16A7, SLC19A1, SLC19A2, SLC1A3, SLC22A15, SLC24A2, SLC24A3, SLC25A13, SLC25A17, SLC25A36, SLC25A37, SLC25A42, SLC25A51, SLC25A52, SLC28A3,
SLC2A13, SLC2A14, SLC2A3, SLC30A5, SLC30A9, SLC35B3, SLC35C1, SLC35D4, SLC36A3, SLC36A4, SLC37A1, SLC38A1, SLC38A10, SLC38A6, SLC39A10, SLC40A1, SLC44A2, SLC44A3, SLC45A4, SLC4A3, SLC4A8, SLC5A1, SLC5A12, SLC6A13, SLC7A2,
SLC9A4, SLC9A7, SLCO4C1, SLIT2, SLITRK5, SLITRK6, SLMAP, SLTM, SMAD7, SMAGP, SMARCA2, SMC5, SMIM23, SMIM30, SMURF2, SNCAIP, SNTB1, SNTN, SNURF, SNX13, SNX2, SOCS2, SOCS6, SORCS1, SOS1,
SOX11, SOX14, SOX21, SOX4, SOX5, SOX6, SOX9, SP2, SP3, SP8, SPACA9, SPAG16, SPAG4, SPDYE4, SPHKAP, SPIDR, SPIN1, SPINK2, SPINK5, SPINT1, SPNS2, SPOCK3, SPOP, SPPL2A, SPPL2B,
SPPL3, SPRR2A, SPRR2B, SPRR2D, SPRR2E, SPRR2F, SPRR2G, SPRY1, SPRY4, SPTBN2, SPTLC3, SPTSSB, SRBD1, SRGAP3, SRPK1, SRSF1, SRSF9, SSBP2, SSPN, SSTR1, ST18, ST6GALNAC5, ST8SIA1, ST8SIA6, STAB2,
STARD13, STAT1, STC2, STEAP3, STIM2, STK17B, STK24, STK26, STK3, STK31, STK35, STON1, STON1-GTF2A1L, STON2, STOX2, STRADA, STRN3, STT3B, STX16, STX2, STX8, STXBP5L, STXBP6, SUCLG1, SUCNR1,
SUMF1, SUN3, SUPT3H, SUPT4H1, SUSD1, SV2C, SVIP, SYCP3, SYDE2, SYNE1, SYNE2, SYNJ2, SYNPR, SYT7, SYTL2, SYTL3, TAAR1, TAC3, TAC4, TACR1, TACR3, TACSTD2, TAF1B, TAFA1, TAFA2,
TAFA3, TAFA5, TALDO1, TANC1, TANK, TASOR, TAX1BP1, TBC1D32, TBC1D8, TBC1D9, TBL1XR1, TBX3, TCF7L2, TCTN3, TDRP, TEAD1, TEAD3, TENM3, TENT5A, TET3, TEX44, TFAP2A, TFAP2B, TFAP2C, TFAP2E,
TFDP2, TFPI, TFRC, TGDS, TGFBR2, TGIF1, TGOLN2, THBS2, THOC2, THOC7, THRB, THSD7A, THUMPD3, TIAM1, TIAM2, TINAGL1, TIPIN, TJP1, TJP2, TLE1, TLE3, TLK1, TLL1, TLR5, TLX1,
TLX3, TM2D1, TM9SF2, TMBIM1, TMC5, TMCO4, TMED3, TMEM100, TMEM106B, TMEM114, TMEM117, TMEM121, TMEM123, TMEM130, TMEM132D, TMEM164, TMEM174, TMEM18, TMEM200A, TMEM200C, TMEM232, TMEM238L, TMEM242, TMEM248, TMEM252,
TMEM254, TMEM256, TMEM265, TMEM278, TMEM39B, TMEM40, TMEM45B, TMEM47, TMEM54, TMEM64, TMEM65, TMEM79, TMEM87B, TMPRSS12, TMPRSS13, TMPRSS15, TMPRSS2, TMTC2, TNFRSF11A, TNFSF11, TNIK, TNKS2, TNP1, TNRC18, TNS1,
TNS3, TP73, TPCN1, TPK1, TPM1, TPRA1, TPRG1, TPST2, TPTE, TPTE2, TRABD2B, TRAF3IP2, TRAF4, TRAK2, TRAM1L1, TRDN, TRIB3, TRIL, TRIM2, TRIM33, TRIML1, TRIQK, TRIT1, TRMT9B, TRPC4AP,
TRPC7, TRPM3, TRPM4, TSC22D1, TSC22D2, TSN, TSPAN1, TSPAN11, TSPAN12, TSPAN14, TSPAN18, TSPAN2, TSPAN7, TSPAN9, TTC14, TTC28, TTK, TTLL7, TUBD1, TUSC3, TVP23A, TXN2, TXNRD2, TYRO3, TYRP1,
TYW1, TYW1B, UAP1, UBAC2, UBAP2, UBE2E3, UCHL1, UCK2, UCP3, UEVLD, UFL1, UFM1, UFSP1, UGT2A3, UGT8, ULK4, UMPS, UNC13B, UNC13C, UNC5D, UNK, UQCR10, USP13, USP14, USP20,
USP25, UTRN, VAV2, VDAC1, VGLL1, VILL, VIPR2, VLDLR, VPS26C, VPS33B, VPS37C, VPS54, VPS8, VRK2, VSTM2L, VTCN1, VTI1A, VWA2, WAC, WAPL, WBP4, WDFY2, WDFY3, WDR18, WDR72,
WDR82, WFS1, WLS, WNT16, WNT2, WNT2B, WNT4, WNT5A, WNT7B, WRN, WSB1, WSB2, WWC1, WWTR1, XCL1, XCL2, XKR4, XKR9, XPNPEP1, XPO1, XRN1, XXYLT1, XYLT1, YTHDC1, YTHDC2,
YTHDF3, YWHAQ, ZBBX, ZBTB14, ZBTB20, ZBTB7A, ZBTB7B, ZBTB8B, ZC3H11A, ZC3H11B, ZC3H12C, ZC3H15, ZCCHC4, ZDHHC20, ZDHHC23, ZEB1, ZEB2, ZER1, ZFAND3, ZFAT, ZFHX3, ZFP36L1, ZFYVE26, ZG16, ZHX1,
ZMYND11, ZMYND8, ZNF143, ZNF184, ZNF277, ZNF341, ZNF35, ZNF366, ZNF398, ZNF407, ZNF420, ZNF469, ZNF486, ZNF506, ZNF516, ZNF518B, ZNF608, ZNF648, ZNF679, ZNF692, ZNF703, ZNF704, ZNF722, ZNF735, ZNF76,
ZNF777, ZNF804B, ZNRF2, ZPBP, ZRANB2, ZWINT

Gene list: PMC9950457-mmc3.xlsx-GRHL2 Binding sites-RBBP8NL GRHL2
Study: PMC9950457
